# gastrin-induced gastric acid secretion

Organism: Homo sapiens
Source: Gene Ontology annotations
Aspect: biological process
Evidence codes: IEA electronic annotation

The regulated release of gastric acid induced by the interaction of gastrin with its receptor.

Genes annotated directly (1):
- KCNQ1 (potassium voltage-gated channel subfamily Q member 1): involved in, IEA

Identifier: GO:0001698
Parent terms: is a gastric acid secretion
